Organism: Bos taurus
Source: Gene Ontology annotations
Aspect: biological process
Evidence codes: IBA biological aspect of ancestor; IEA electronic annotation; ISS sequence or structural similarity

Genes annotated directly (8):
- BATF (basic leucine zipper ATF-like transcription factor): involved in, ISS
- BATF2 (basic leucine zipper ATF-like transcription factor 2): involved in, IEA
- CCDC88B (coiled-coil domain containing 88B): involved in, IEA
- IRF4 (interferon regulatory factor 4): involved in, IEA
- LOC107131333 (guanylate-binding protein 6-like): involved in, IBA
- LOC132342100 (guanylate-binding protein 2): involved in, IBA
- LOC513659 (guanylate-binding protein 6): involved in, IBA
- NKG7 (natural killer cell granule protein 7): involved in, ISS; IEA

GO term: defense response to protozoan
Reactions triggered in response to the presence of a protozoan that act to protect the cell or organism.
Identifier: GO:0042832
Synonyms: defence response to pathogenic protozoa; defence response to protozoa; defence response to protozoon; defense response to pathogenic protozoa; defense response to protozoa; defense response to protozoon
Parent terms: is a response to protozoan; is a defense response to other organism
